regulation of multicellular organismal process
Canis lupus familiaris, Gene Ontology annotations

Any process that modulates the frequency, rate or extent of a multicellular organismal process, the processes pertinent to the function of a multicellular organism above the cellular level; includes the integrated processes of tissues and organs.

Identifier: GO:0051239
Parent terms: is a regulation of biological process
Regulates: regulates multicellular organismal process
Child terms with annotated genes: regulation of cytokine production (428); regulation of epithelial cell migration (31); regulation of very-low-density lipoprotein particle remodeling (6); regulation of lipoprotein particle clearance (9); regulation of somitogenesis (2); regulation of ossification (57); regulation of heat generation (3); regulation of tissue remodeling (31); regulation of plasma lipoprotein oxidation (2); regulation of leukotriene production involved in inflammatory response (1); regulation of multicellular organism growth (10); regulation of hair cycle (15); regulation of respiratory gaseous exchange (5); regulation of system process (235); regulation of organ growth (23); regulation of hair follicle maturation (4); regulation of behavior (38); regulation of coagulation (49); regulation of cell activation (301); positive regulation of multicellular organismal process (812); negative regulation of multicellular organismal process (497); regulation of respiratory burst involved in inflammatory response (2); regulation of ovulation (2); regulation of morphogenesis of a branching structure (22); regulation of mucus secretion (2); regulation of high-density lipoprotein particle assembly (1); regulation of chylomicron remodeling (2); regulation of cold-induced thermogenesis (88); regulation of amyloid-beta clearance (5); regulation of sperm capacitation (4); regulation of fear response (4); regulation of histamine secretion by mast cell (2); regulation of determination of dorsal identity (3); regulation of multicellular organismal development (616); regulation of stem cell population maintenance (9)
Aspect: biological process
Further genes annotated only to more specific terms: 1494
Evidence codes: IEA electronic annotation

Genes annotated directly: involved in, IEA (35):
SPHK1, RELA, ITGB3, AHR, DRD3, CCN4, DUSP10, TOMM70, PTK2B, MMP9, NKX3-1, INSR, REL, TGFBR2, IL4, CSK, LRRK2, JPH4, NPTN, TNF, SMAD2, DLG5, ROBO1, MACF1, ROBO2,
MPL, DICER1, PDGFB, PTK2, SIRT2, FGF3, SIRT1, MECP2, MBD5, HGF
